UBN2 (Homo sapiens): relations recorded in curated interaction databases

UBN2 interacts with ALX3 (IntAct/BioGRID) [PMID 28514442, 33961781]; AR (IntAct/BioGRID) [PMID 33640491]; ASF1A (IntAct/BioGRID) [PMID 24981860, 26496610, 28514442, 33961781, 34079125]; ASF1B (IntAct/BioGRID) [PMID 24981860, 28514442, 33961781]; BAG2 (BioGRID) [PMID 33961781]; CABIN1 (BioGRID) [PMID 24981860]; CALD1 (BioGRID) [PMID 35271311]; CALM1 (BioGRID) [PMID 35271311]; CALM2 (BioGRID) [PMID 35271311]; CALM3 (BioGRID) [PMID 35271311]; CALML5 (BioGRID) [PMID 24981860]; CAPZB (BioGRID) [PMID 35271311]; CBX3 (BioGRID) [PMID 34079125]; CDAN1 (BioGRID) [PMID 24981860]; CDIN1 (BioGRID) [PMID 24981860]; CDX1 (IntAct/BioGRID) [PMID 28514442, 33961781]; CENPA (BioGRID) [PMID 34079125]; CSTA (BioGRID) [PMID 24981860]; CTTN (BioGRID) [PMID 35271311]; DBNL (BioGRID) [PMID 35271311]; EN1 (IntAct/BioGRID) [PMID 35140242]; ESR1 (IntAct/BioGRID) [PMID 31527615]; ESR2 (BioGRID) [PMID 29509190]; ETS1 (IntAct/BioGRID) [PMID 35140242]; EWSR1 (BioGRID) [PMID 24999758].
UBN2 interacts with FABP5 (BioGRID) [PMID 24981860]; FEV (IntAct/BioGRID) [PMID 35140242]; GOLGA2 (IntAct/BioGRID) [PMID 29568061, 34079125]; H3-3A (BioGRID) [PMID 33961781, 36089195]; H3-3B (BioGRID) [PMID 33961781, 36089195]; H3C1 (IntAct/BioGRID) [PMID 24981860, 25281560, 34079125]; H3C10 (IntAct/BioGRID) [PMID 24981860, 25281560, 34079125]; H3C11 (IntAct/BioGRID) [PMID 24981860, 25281560, 34079125]; H3C12 (IntAct/BioGRID) [PMID 24981860, 25281560, 34079125]; H3C2 (IntAct/BioGRID) [PMID 24981860, 25281560, 34079125]; H3C3 (IntAct/BioGRID) [PMID 24981860, 25281560, 34079125]; H3C4 (IntAct/BioGRID) [PMID 24981860, 25281560, 34079125]; H3C6 (IntAct/BioGRID) [PMID 24981860, 25281560, 34079125]; H3C7 (IntAct/BioGRID) [PMID 24981860, 25281560, 34079125]; H3C8 (IntAct/BioGRID) [PMID 24981860, 25281560, 34079125]; H4C1 (BioGRID) [PMID 30804502]; H4C11 (BioGRID) [PMID 30804502]; H4C12 (BioGRID) [PMID 30804502]; H4C13 (BioGRID) [PMID 30804502]; H4C14 (BioGRID) [PMID 30804502]; H4C15 (BioGRID) [PMID 30804502]; H4C16 (BioGRID) [PMID 30804502]; H4C2 (BioGRID) [PMID 30804502]; H4C3 (BioGRID) [PMID 30804502]; H4C4 (BioGRID) [PMID 30804502].
UBN2 interacts with H4C5 (BioGRID) [PMID 30804502]; H4C6 (BioGRID) [PMID 30804502]; H4C8 (BioGRID) [PMID 30804502]; H4C9 (BioGRID) [PMID 30804502]; HAT1 (BioGRID) [PMID 24981860]; HIRA (IntAct/BioGRID) [PMID 19029251, 24981860, 33961781]; HMGA1 (BioGRID) [PMID 33961781]; HNF1B (IntAct/BioGRID) [PMID 35140242]; HNF4A (IntAct/BioGRID) [PMID 35140242]; HNRNPL (BioGRID) [PMID 28611215]; IFI6 (BioGRID) [PMID 33961781]; KLF16 (IntAct/BioGRID) [PMID 35140242]; KLF3 (IntAct/BioGRID) [PMID 35140242]; KLF8 (IntAct/BioGRID) [PMID 35140242]; LANCL1 (IntAct/BioGRID) [PMID 26186194, 28514442, 33961781]; MCM2 (BioGRID) [PMID 24981860]; MEF2B (IntAct/BioGRID) [PMID 28514442, 33961781]; MYOD1 (IntAct/BioGRID) [PMID 35140242]; NASP (BioGRID) [PMID 24981860]; NHLH1 (IntAct/BioGRID) [PMID 35140242]; NUP43 (BioGRID) [PMID 37689310]; PAX6 (IntAct/BioGRID) [PMID 35140242]; PML (BioGRID) [PMID 34795231]; POLR1D (BioGRID) [PMID 35271311]; POLR1G (BioGRID) [PMID 34079125].
UBN2 interacts with PYHIN1 (IntAct/BioGRID) [PMID 25665578]; RBBP4 (BioGRID) [PMID 33961781]; RBBP7 (BioGRID) [PMID 24981860]; RIF1 (BioGRID) [PMID 24981860]; S100A14 (BioGRID) [PMID 24981860]; SLX4 (BioGRID) [PMID 37071664]; SMC5 (IntAct) [PMID 36373674]; SNRNP40 (BioGRID) [PMID 37689310]; SOX6 (IntAct/BioGRID) [PMID 35140242]; SOX9 (IntAct/BioGRID) [PMID 35140242]; SPRR1B (BioGRID) [PMID 24981860]; STAU1 (BioGRID) [PMID 36232890]; SUPT5H (BioGRID) [PMID 29395067]; TCF7L2 (IntAct/BioGRID) [PMID 30833792]; TEAD2 (IntAct/BioGRID) [PMID 28514442, 33961781]; TFAP4 (IntAct/BioGRID) [PMID 28514442, 33961781]; TIPARP (BioGRID) [PMID 35439318]; TLE3 (BioGRID) [PMID 37689310]; TLK2 (BioGRID) [PMID 24981860]; TLX1 (IntAct/BioGRID) [PMID 35140242]; TRIM25 (BioGRID) [PMID 29117863]; UBN1 (BioGRID) [PMID 24981860]; VIRMA (BioGRID) [PMID 29507755].